Organism: Homo sapiens
Source: DisGeNET, all sources
Class: Finding

Score 0.1 to 0.3 (26):
- BBS1 (Bardet-Biedl syndrome 1)
- CREBBP (CREB binding lysine acetyltransferase)
- DYNC1H1 (dynein cytoplasmic 1 heavy chain 1)
- ELN (elastin)
- EP300 (EP300 lysine acetyltransferase)
- ERCC4 (ERCC excision repair 4, endonuclease catalytic subunit)
- GRIN2B (glutamate ionotropic receptor NMDA type subunit 2B)
- KCNA1 (potassium voltage-gated channel subfamily A member 1)
- KCND3 (potassium voltage-gated channel subfamily D member 3)
- MECP2 (methyl-CpG binding protein 2)
- MTR (5-methyltetrahydrofolate-homocysteine methyltransferase)
- TCF20 (transcription factor 20)
- YWHAG (tyrosine 3-monooxygenase/tryptophan 5-monooxygenase activation protein gamma)
- CDK13 (cyclin dependent kinase 13)
- EED (embryonic ectoderm development)
- HUWE1 (HECT, UBA and WWE domain containing E3 ubiquitin protein ligase 1)
- SLC25A15 (solute carrier family 25 member 15)
- TXN2 (thioredoxin 2)
- MLXIPL (MLX interacting protein like)
- CHD7 (chromodomain helicase DNA binding protein 7)
- TBC1D23 (TBC1 domain family member 23)
- IRF2BPL (interferon regulatory factor 2 binding protein like)
- NSD1 (nuclear receptor binding SET domain protein 1)
- CCDC28B (coiled-coil domain containing 28B)
- TANGO2 (transport and golgi organization 2 homolog)
- LAMA1 (laminin subunit alpha 1)

Disease: Poor coordination
UMLS: C0563243
